Organism: Danio rerio
Source: Gene Ontology annotations
Aspect: molecular function
Evidence codes: ISS sequence or structural similarity

Genes annotated directly (2):
- gal (galanin and GMAP prepropeptide): enables, ISS
- spx (spexin hormone): enables, ISS

GO term: type 2 galanin receptor binding
Binding to a type 2 galanin receptor.
Identifier: GO:0031765
Parent terms: is a galanin receptor binding
